Gene group: Actin-related protein 2/3 complexes (ARPC-C)
Species: Drosophila melanogaster
Database: FlyBase gene groups
Identifier: FBgg0001797
Child terms with annotated genes: Actin-related protein 2/3 complex arpc3b variant (ARPC3B) (7); Actin-related protein 2/3 complex arpc3a variant (ARPC3A) (7)

Actin-related protein 2/3 complex arpc3b variant (ARPC3B) (7):
Arp2, Arp3, Arpc1, Arpc2, Arpc3B, Arpc4, Arpc5

Actin-related protein 2/3 complex arpc3a variant (ARPC3A) (7):
Arp2, Arpc5, Arpc2, Arpc1, Arpc4, Arp3, Arpc3A
